Organism: Homo sapiens
Source: miEAA, NPInter mature

microRNAs (40):
hsa-miR-103a-2-5p hsa-miR-16-1-3p hsa-miR-664a-3p hsa-miR-20a-3p hsa-miR-340-3p hsa-miR-15a-3p hsa-miR-6835-3p hsa-miR-2053 hsa-miR-15b-5p hsa-miR-580-3p hsa-miR-380-3p hsa-miR-377-3p hsa-miR-181d-5p hsa-miR-195-3p hsa-miR-107 hsa-miR-1179 hsa-miR-181b-5p hsa-miR-217-5p hsa-miR-15b-3p hsa-miR-569 hsa-miR-503-3p hsa-miR-155-3p hsa-miR-194-5p hsa-miR-493-5p hsa-miR-548k
hsa-miR-181c-3p hsa-miR-424-3p hsa-miR-29a-3p hsa-miR-424-5p hsa-miR-142-3p hsa-miR-4262 hsa-miR-302b-3p hsa-miR-497-3p hsa-miR-181a-3p hsa-miR-5590-3p hsa-miR-762 hsa-miR-4310 hsa-miR-4324 hsa-miR-299-3p hsa-miR-624-3p

microRNA set: TBRG1
